Organism: Mus musculus
Source: DIANA-TarBase v9

Targets supported by HITS-CLIP (599):
1110038F14Rik, 1700123O20Rik, Aadac, Abca1, Abcb7, Abcc3, Abhd17b, Abl2, Acacb, Acmsd, Acox3, Acp5, Acsm3, Actr8, Adcy9, Adhfe1, Adipor2, Adnp, Agt, Agxt, Agxt2, Ahctf1, Ahdc1, Ahr, Akr1c19,
Akr7a5, Aldh1a1, Aldh4a1, Aldob, Alg14, Alkbh5, Ambra1, Amigo3, Anks1, Apex2, Apln, Apoa5, Apob, Apoh, Appl2, Aqp1, Arhgap29, Arhgap32, Arhgef10, Arhgef12, Arid1a, Arpp21, Ash1l, Atad3a, Atat1,
Atf6, Atosa, Atp13a3, Atr, Atxn1l, Atxn7, Aup1, Avl9, Axl, Baat, Baz2a, Bbs7, Bcar1, Bcl11b, Bhlhe40, Bhlhe41, Bid, Brap, Brd3, Brpf1, Brwd3, C1galt1, C1ql3, C5ar1, Cabin1,
Cacna1g, Cavin2, Cbx6, Ccdc6, Ccnd1, Cd164, Cdc25a, Cdh5, Cdk19, Cdkl2, Cecr2, Celf2, Celsr2, Cenpb, Cep55, Cep85l, Ces1c, Ces3b, Cfhr4, Cfp, Cgnl1, Clec4f, Clpb, Clpx, Clybl,
Cmtm7, Cmtr1, Cnot12, Cnot8, Cp, Cpn2, Cps1, Cpsf7, Cpt1a, Cptp, Creb3l3, Crebl2, Crot, Crtc1, Ctdspl2, Cth, Ctsa, Cxcl10, Cxcl12, Cyp26a1, Cyp27a1, Cyp2c67, Cyp2e1, D430041D05Rik, Dact3,
Dbp, Dbt, Dcaf10, Dcaf5, Dcaf8, Dclk2, Dcp2, Ddx19b, Deaf1, Dele1, Dennd2b, Dennd4c, Dera, Dhrs4, Dlc1, Dnaja3, Dpp4, Dpt, Dpy19l1, Dr1, Drp2, Dsc2, Dtd1, Dtx2, Dusp8,
Dvl1, Edc3, Eea1, Egfl7, Egfr, Ehbp1, Ehd3, Eif2ak1, Eif4ebp2, Elavl1, Ell2, Elovl2, En2, Epas1, Epha7, Erbin, Errfi1, Esrp2, Exosc3, F2, Fah, Fahd2a, Fam114a1, Fam120a, Fbf1,
Fbxl17, Fbxo22, Fetub, Fga, Fgd6, Fgf1, Fhip1a, Flrt3, Flt4, Fmo5, Fn1, Fndc3a, Fndc3b, Foxa3, Frmd4b, Fxn, Fxyd1, Fzr1, Galk2, Galm, Galnt1, Gamt, Gart, Gatad2b, Gba2,
Gcc1, Gcgr, Gck, Gclc, Gda, Gemin5, Gfra1, Gigyf1, Gjb2, Glce, Glipr2, Glrx, Gm20425, Gne, Golga3, Gpam, Gpat4, Gphn, Gpm6a, Gpt2, Grb7, Grem2, Gstk1, Gstm1, Gstm2,
Gstm6, Gstm7, H2-Aa, H6pd, Hadh, Hc, Helz2, Herpud1, Hipk2, Hira, Hivep2, Hjv, Hmgcs2, Hpd, Hps6, Hr, Hrg, Hsd17b4, Hsd3b5, Hsd3b7, Hyal1, Hycc2, Hyou1, Ifngr2, Igf1r,
Il15ra, Il2rb, Il4ra, Ilrun, Imp4, Ing4, Inhca, Inip, Insr, Ipo11, Irf2bp2, Irf4, Itch, Itga5, Itih1, Itih2, Itih4, Itpr1, Iyd, Jade1, Jcad, Kansl3, Kat5, Kcnh1, Kcnk10,
Kdr, Khsrp, Kif1c, Klf3, Klf5, Klf9, Klhl22, Klhl3, Kmt2c, Kmt2e, Kri1, Krt18, Lactb, Lama5, Lap3, Lcn2, Lhfpl6, Lims2, Lmbr1, Lpin1, Lpin2, Lrba, Lrp1, Lrp10, Lrp5,
Lrrc8a, Lsr, Ltbr, Lyar, Maml1, Man2a1, Map2k3, Map3k1, Map3k2, Mapk14, Mark2, Masp1, Mcm3, Mdm2, Med16, Med20, Metap1, Mettl26, Mgat1, Mgrn1, Mia2, Mims2, Mlec, Mmp16, Mmp19,
Mms19, Mob1a, Mocs1, Mosmo, Mphosph8, Mphosph9, Mrpl39, Mrps22, Mrtfb, Msantd7, Mtarc1, Mtf1, Mtor, Mycn, Myo16, Myo18a, Myo1d, Myo6, Naa25, Nbea, Ncln, Ncoa3, Ndrg2, Nfatc1, Nfia,
Nfib, Nfkbia, Nhsl3, Nit1, Nol6, Notch2, Npc2, Nr0b2, Nr2f2, Nr4a1, Nup98, Orai3, Osbp2, Osbpl1a, Osgin1, Otud1, P2ry4, Pan3, Paqr9, Pbld1, Pcdh1, Pcif1, Pck1, Pcnx3, Pcsk7,
Pdcd4, Pdcd6ip, Pde3b, Per2, Pex3, Pggt1b, Pgpep1, Phka2, Phldb2, Pi4kb, Pias2, Pik3c2a, Pikfyve, Pink1, Pisd, Pklr, Pknox1, Pkp4, Plag1, Plcxd2, Plppr4, Plxnc1, Pnisr, Pole3, Ppara,
Ppargc1a, Ppif, Ppl, Ppm1k, Ppp1r15b, Prkd3, Prlr, Proc, Prodh, Prox1, Prr14l, Ptcd2, Ptchd1, Ptgr3, Ptpn23, Purb, Pxn, Pycr3, Pzp2, Qki, Rabl3, Raver1, Rbm47, Rbpms2, Rcor1,
Rfc1, Rgs16, Rhobtb2, Rhog, Rif1, Rlf, Rnf111, Rnf149, Rnf34, Rnf43, Rnf44, Ror1, Rps6ka1, Rrbp1, Rreb1, Rxra, S1pr1, Saa4, Sall1, Sardh, Scara5, Scarf1, Scn1a, Scn2a, Scrn3,
Scyl3, Sdc1, Sec16a, Sec16b, Sec23b, Sec61a1, Sec63, Seh1l, Selenbp2, Sema4g, Sepsecs, Serpina10, Serpina11, Serpina1b, Serpinc1, Serpine1, Serpinf2, Sesn3, Sgpp1, She, Shkbp1, Shroom2, Sik1, Sipa1l2, Skic8,
Slc19a2, Slc25a15, Slc25a22, Slc25a23, Slc25a47, Slc27a5, Slc31a1, Slc35d1, Slc36a1, Slc39a14, Slc40a1, Slc41a2, Slc44a5, Slc4a7, Slc67a1, Slc7a2, Smcr8, Smg6, Smyd3, Snap29, Sntb2, Snx18, Sord, Sorl1, Sparc,
Spsb2, Srrm4, Srsf9, St3gal5, Stab2, Stag2, Stard3, Stard5, Stat6, Steap4, Suclg2, Sulf2, Sult1d1, Sun1, Suox, Surf1, Susd6, Svil, Syne2, Sytl4, Tab3, Tasp1, Tcea3, Tet3, Tfdp2,
Tgfbr1, Tgoln1, Timp2, Tirap, Tkfc, Tlcd4, Tmed1, Tmed3, Tmem131, Tmem131l, Tmem170, Tmem18, Tmem86a, Tmprss6, Tmt1a, Tnpo1, Tnrc6a, Tnrc6c, Tns1, Tollip, Tpra1, Trim33, Trmt6, Trp53inp1, Trps1,
Ttc38, Ttpa, Ubn2, Ubp1, Ugp2, Ugt2b35, Unc119b, Unc5b, Urgcp, Usf2, Usp24, Usp25, Usp49, Vezf1, Vipas39, Virma, Vps37b, Vwa8, Wbp1l, Wdr11, Wdr7, Wdr89, Wdr91, Wfdc21, Wwc1,
Xdh, Yipf5, Yrdc, Zbed6, Zbtb10, Zbtb11, Zbtb18, Zbtb33, Zbtb35, Zcchc24, Zdhhc12, Zfp148, Zfp281, Zfp36, Zfp36l1, Zfp609, Zfp628, Zfp704, Zfp740, Zfpl1, Zhx3, Znhit2, Znrf3, Zzef1

Targets supported by HITS-CLIP, qCLASH, sRNA-Seq (1):
- Ostc (oligosaccharyltransferase complex subunit (non-catalytic))

Targets supported by HITS-CLIP, sRNA-Seq (261):
4833439L19Rik, Aacs, Ablim1, Actr2, Adrm1, Agpat1, Akap11, Akirin2, Akr1a1, Alas1, Aldh2, Aldoa, Ank3, Anxa2, Ap1g1, Ap2a1, Ap2m1, App, Arhgap5, Arhgef7, Armcx2, Arpc1b, Atp2a2, Atp2b2, Atp5f1a,
Atp5f1b, Atp6v0d1, Atp6v1c1, Atrnl1, Atxn2, Banf1, BC004004, Bclaf1, Birc6, Bltp2, Bzw1, Cadm1, Calm1, Calr, Calu, Camta1, Canx, Caprin1, Carhsp1, Cct2, Cct3, Cct5, Cct7, Cd47, Cdc50a,
Cdk17, Cds2, Cep170, Cfdp1, Chd8, Cltc, Clu, Cnot6, Copa, Crk, Csnk1g3, Ctnnb1, Ctsl, Cyc1, Dcaf7, Dctn2, Dctn3, Ddx17, Ddx6, Degs1, Dgcr2, Dhx9, Dnajc10, Dnajc13, Dst,
Dstn, Dusp6, Dync1li2, Ece1, Echs1, Eef2, Eif3a, Eif4g2, Emc4, Etnk1, Ewsr1, Faf2, Fam171a1, Fasn, Fkbp1b, Ggps1, Glo1, Gnai3, Gria4, Hectd1, Herc1, Herc2, Hmgcr, Hmgcs1, Hp1bp3,
Hsp90ab1, Hsp90b1, Hspa4, Huwe1, Idh3g, Il6st, Ipo7, Jarid2, Kif5b, Kras, Lamp2, Larp1, Larp4b, Ldlr, Lin7c, Lrrc58, Ly6e, Macf1, Maged1, Magee1, Map1a, Map1b, Mapre1, Marchf6, Matr3,
Mfn2, Mga, Mia3, Mib1, Midn, Mpc2, Mtch2, Mtpn, Mtus1, Ndfip1, Ndufs1, Ndufs7, Ndufv1, Nedd4, Nfasc, Nicol1, Nisch, Nme1, Nrbp1, Nsf, Nup58, Ogt, Osbpl8, Pdia3, Pea15a,
Pfn1, Pgrmc1, Pi4ka, Pitpna, Plec, Polr2a, Ppp2r2a, Ppp2r5c, Ppp5c, Ppp6r1, Ppp6r3, Prkar1a, Prkar2a, Prnp, Prpf19, Prpf8, Prrc2a, Prrc2b, Prrc2c, Psap, Ptprd, Ptprs, Qdpr, R3hdm1, Rab5c,
Rab6b, Rack1, Ranbp2, Rbms1, Reep1, Rlim, Rpn1, Rrn3, Rsl1d1, Sar1a, Sbds, Sbk1, Scd1, Sdhd, Sec13, Sec23a, Sec24c, Sec31a, Selenow, Senp6, Serinc3, Sf1, Sf3b2, Sigmar1, Slc22a17,
Slc25a1, Slc25a3, Slc25a39, Slc38a2, Slc44a2, Slc66a2, Slc7a5, Smpd1, Snca, Snrnp200, Snx3, Spock1, Spryd7, Sptan1, Sra1, Srebf2, Stard4, Supt5, Syp, Tbc1d14, Tmbim6, Tmed4, Tmem147, Tomm6, Tpr,
Trib2, Trir, Trp53inp2, Trrap, Tsc22d1, Tuba1b, Tubb2a, Ubb, Ube2m, Ube3a, Ube3c, Ubfd1, Ubr4, Ubr5, Ufc1, Unc5c, Uqcc2, Usp19, Usp9x, Vapb, Vmp1, Vps13a, Vps13c, Vps4b, Vta1,
Wac, Wdfy3, Wdr37, Wdr82, Wnk1, Ythdf3, Ywhaz, Zfp106, Zfp207, Zfp512b, Zmiz1

Targets supported by qCLASH (5):
Tmem38b Tomm70a Rassf1 Uba6 Ddx19a

microRNA: mmu-miR-193a-3p
